# oculopharyngodistal myopathy 1

Organism: Xenopus tropicalis
Source: Alliance of Genome Resources disease annotations
Evidence codes: IEA electronic annotation

An oculopharyngodistal myopathy that is characterized by adult-onset ptosis, external ophthalmoplegia, facial muscle weakness, distal limb muscle weakness and atrophy, and pharyngeal involvement, resulting in dysphagia and dysarthria, and that has material basis in heterozygous trinucleotide repeat expansion (CGG) in the 5-prime untranslated region of the LRP12 gene on chromosome 8q22.

Associated genes (1):
- lrp12 (LDL receptor related protein 12): implicated via orthology, IEA based on LRP12 (Hsa)

Identifier: DOID:0081297
Synonyms: OPDM1
Parent terms: is a autosomal dominant disease; is a oculopharyngodistal myopathy
